Gene group: S28 serine exopeptidases (S28P)
Species: Drosophila melanogaster
Database: FlyBase gene groups
Identifier: FBgg0001436
Parent terms: subgroup of Serine peptidases (SPEPT)

Members (6):
- CG18493 (uncharacterized protein)
- CG3734 (uncharacterized protein)
- CG9953 (uncharacterized protein)
- CG2493 (uncharacterized protein)
- CG3739 (uncharacterized protein)
- CG11626 (uncharacterized protein)
